TCF4 (transcription factor 4)
Homo sapiens, ChEA3 tissue library, urinary

Content: genes co-expressed with the factor in samples of this tissue

Co-expressed genes (300):
FMNL3, CALCRL, LAMA4, RAPGEF5, MEOX2, PREX2, PHACTR2, UTRN, ZNF521, FAT4, ZEB2, FLI1, TRPC6, JMJD1C, CDH11, ZEB1, RASSF2, PCM1, RP11-415D17.1, RBMS3, RP11-106E7.1, MPDZ, RPL12P24, RP11-737O24.3, EBF1,
PDS5B, DPYSL2, KCTD12, PDE3A, NFIB, DOCK4, HECW2, PPP1R12A, RP11-277I20.2, MEF2C, FLRT2, GAS7, HERC1, CDK17, ANGPT2, DCLK1, FBXL7, GIMAP8, MCTP1, BMX, CLEC1A, PIK3CG, PPP1R1AP1, EPHA3, EXOC6,
CSGALNACT1, CARD8, RFX3, MMP16, RAB30, DDR2, DOCK9, SETX, CD93, GARRE1, HCFC2, RP11-718B12.5, GIMAP4, STARD9, COL5A2, TIE1, PRRX1, RPS29P22, GIMAP6, SHROOM4, GAB3, SGCD, KDM5A, GPCPD1, LRFN5,
CEP85L, COL14A1, DCHS1, LRCH1, GASK1B, CNTLN, CEP68, ITGA4, NHSL2, GABPB1, PI15, LDB2, RESF1, PDE5A, ITGA1, HBP1, CLDN5, MRC1, COL15A1, ST6GAL2, RP1-106C24.1, TLR4, PKHD1L1, ST8SIA4, KMT2E,
CNTRL, IL3RA, TMOD2, FHIP2A, VWF, SPRY1, UBR1, SESN3, MBNL1, EPC1, TMEM131L, NAALAD2, ACVRL1, FERMT2, CPED1, RP11-477L16.2, LIFR, ENTPD1, ZNF407, RP11-142C4.5, ATRX, PLSCR4, FRMD4A, RHOJ, TCF12,
HMCN1, TOGARAM1, ARHGAP31, STAB1, MYCT1, CCDC88A, GIMAP2, PHF14, KAT6A, ANO2, HOOK3, SYNE3, SNCAIP, SETBP1, NUTF2P5, RP11-179D22.1, ADCY4, FCHSD2, ASPN, MRPL49P2, ZDHHC17, OGN, SPRED1, ATP8A1, ATXN1,
QKI, YPEL2, RECK, SHE, MTMR9, WASHC4, PTPRE, ZSWIM6, PLEKHG1, PHIP, ZNF106, COL3A1, GAB1, GRK5, ZNF366, FNBP1, CELF2, ELMO1, KLF12, ERCC6L2, COL1A2, ANKRD36B, NFIA, SMAD4, PLAGL1,
SNTB2, SYT11, MMRN1, RP11-693N9.2, UVRAG, BMPR2, MEIS2, ARID4A, RAB8B, ROCK2, SCN7A, FZD4, CAMK4, FAT3, REV3L, ZNF532, DLC1, BRD10, AFAP1L1, ATRNL1, RUNX1T1, ARHGEF7, NPHP3, TM6SF1, PELI1,
PDLIM3, RAB33B, S1PR1, NBEA, CBLB, KBTBD2, MLLT10, PDE4B, TGFB3, AC003080.4, IL16, RPGR, RNF144A, PEAK1, MEIS1, RAPGEF2, NBAS, ADAMTS6, AC022819.1, RICTOR, PEG3, FAM43A, SPARCL1, AKAP13, RP11-589M4.4,
KLHL28, PHF3, ITGA9, RALGAPA1, NRXN1, AHI1, PLXNC1, CLEC2D, ARHGAP20, CPNE5, COL5A1, CHD9, ARHGAP21, RP11-712B9.6, CASD1, EFEMP1, FES, RP11-176H8.1, DLL4, FLT4, LRRC70, COLEC12, RORA, FYN, RP11-346E8.1,
IGF1, PXDN, JAM3, FNBP4, BCL6B, CDC42BPA, HELZ, APC, RP11-673D15.9, SLC12A2, DNMT3A, UACA, ADAMTS2, SERPINB9, BMP6, PRKCH, RP11-292B8.2, TRIP11, MAP3K3, FNDC3A, MYOCD, CALHM5, ARID4B, ADAMTS18, BCL2,
CDON, RP11-556G22.1, MACF1, COL6A3, ZNF423, FNDC1, RP11-263C24.3, SENP7, PZP, GJA1P1, EMSY, RPEP1, DENND4A, SNRK, DMTF1, LAMA2, PDE4D, LHFPL2, CCDC102B, DACT1, ADGRL3, C1QTNF3, PTPRB, MMP2, TTN
